# mmu-miR-339-3p

Organism: Mus musculus
Source: RegNetwork

Targets (114):
- Osr1 (odd-skipped related transcription factor 1)
- Nnat (neuronatin)
- Wfdc3 (WAP four-disulfide core domain 3)
- Barx1 (BarH-like homeobox 1)
- Suds3 (suppressor of defective silencing 3 homolog (S. cerevisiae))
- Amfr (autocrine motility factor receptor)
- Szrd1 (SUZ RNA binding domain containing 1)
- Smad4 (SMAD family member 4)
- Ocrl (OCRL, inositol polyphosphate-5-phosphatase)
- Slc25a22 (solute carrier family 25 (mitochondrial carrier, glutamate), member 22)
- Pskh1 (protein serine kinase H1)
- Igfbp7 (insulin-like growth factor binding protein 7)
- St13 (suppression of tumorigenicity 13)
- Pnkd (paroxysmal nonkinesiogenic dyskinesia)
- Akt1s1 (AKT1 substrate 1)
- Gabbr2 (gamma-aminobutyric acid type B receptor subunit 2)
- Cep57l1 (centrosomal protein 57-like 1)
- Grn (granulin)
- Ptp4a3 (protein tyrosine phosphatase 4a3)
- Sp100 (nuclear antigen Sp100)
- Rab5a (RAB5A, member RAS oncogene family)
- Mag (myelin-associated glycoprotein)
- Nisch (nischarin)
- Ttll6 (tubulin tyrosine ligase-like family, member 6)
- Slc24a2 (solute carrier family 24 (sodium/potassium/calcium exchanger), member 2)
- Cacna2d2 (calcium channel, voltage-dependent, alpha 2/delta subunit 2)
- Csnk1g2 (casein kinase 1, gamma 2)
- Cenpb (centromere protein B)
- Krt76 (keratin 76)
- Hoxd1 (homeobox D1)
- Slc68a2 (solute carrier family 68 member 2)
- Nr2c2ap (nuclear receptor 2C2-associated protein)
- Spon2 (spondin 2, extracellular matrix protein)
- Nfatc3 (nuclear factor of activated T cells, cytoplasmic, calcineurin dependent 3)
- Tedc1 (tubulin epsilon and delta complex 1)
- Galnt1 (polypeptide N-acetylgalactosaminyltransferase 1)
- Abi3 (ABI family member 3)
- Unc5c (unc-5 netrin receptor C)
- Slc22a5 (solute carrier family 22 (organic cation transporter), member 5)
- Ip6k2 (inositol hexaphosphate kinase 2)
- Hpn (hepsin)
- Sack1g (scaffolding CK1 anchoring protein G)
- Ppp1r18 (protein phosphatase 1, regulatory subunit 18)
- Myod1 (myogenic differentiation 1)
- Spin4 (spindlin family, member 4)
- Eif4g3 (eukaryotic translation initiation factor 4 gamma, 3)
- Six2 (sine oculis-related homeobox 2)
- Retreg3 (reticulophagy regulator family member 3)
- Fxr2 (FMR1 autosomal homolog 2)
- Eif3l (eukaryotic translation initiation factor 3, subunit L)
- Klhdc8b (kelch domain containing 8B)
- Trir (telomerase RNA component interacting RNase)
- Ctsk (cathepsin K)
- Prmt8 (protein arginine N-methyltransferase 8)
- Sh3d19 (SH3 domain protein D19)
- Tmem253 (transmembrane protein 253)
- Slc33a1 (solute carrier family 33 (acetyl-CoA transporter), member 1)
- Col4a1 (collagen, type IV, alpha 1)
- Stambp (STAM binding protein)
- Rgs4 (regulator of G-protein signaling 4)
- Gabarap (gamma-aminobutyric acid receptor associated protein)
- Adgrb1 (adhesion G protein-coupled receptor B1)
- Ctsf (cathepsin F)
- Ppp2r5d (protein phosphatase 2, regulatory subunit B', delta)
- Popdc2 (popeye domain containing 2)
- Gng3 (guanine nucleotide binding protein (G protein), gamma 3)
- Set (SET nuclear proto-oncogene)
- Adcy9 (adenylate cyclase 9)
- Srgap3 (SLIT-ROBO Rho GTPase activating protein 3)
- Bptf (bromodomain PHD finger transcription factor)
- Cd40 (CD40 antigen)
- Ark2c (arkadia (RNF111) C-terminal like ring finger ubiquitin ligase 2C)
- Lrrc71 (leucine rich repeat containing 71)
- Slc9a1 (solute carrier family 9 (sodium/hydrogen exchanger), member 1)
- Kcnq4 (potassium voltage-gated channel, subfamily Q, member 4)
- Agtpbp1 (ATP/GTP binding protein 1)
- Sppl3 (signal peptide peptidase 3)
- Arhgap39 (Rho GTPase activating protein 39)
- Pramel39-ps (PRAME like 39, pseudogene)
- BC057022
- Pgd (phosphogluconate dehydrogenase)
- Pdap1 (PDGFA associated protein 1)
- Aars1 (alanyl-tRNA synthetase 1)
- Smarca4 (SWI/SNF related, matrix associated, actin dependent regulator of chromatin, subfamily a, member 4)
- Kcnc2 (potassium voltage gated channel, Shaw-related subfamily, member 2)
- Zfp410 (zinc finger protein 410)
- Fbxo27 (F-box protein 27)
- Gpd1 (glycerol-3-phosphate dehydrogenase 1 (soluble))
- Psmd14 (proteasome (prosome, macropain) 26S subunit, non-ATPase, 14)
- Ergic1 (endoplasmic reticulum-golgi intermediate compartment 1)
- Mink1 (misshapen-like kinase 1 (zebrafish))
- Pcnx1 (pecanex 1)
- Depdc5 (DEP domain containing 5)
- Gpbp1 (GC-rich promoter binding protein 1)
- Kcnc3 (potassium voltage gated channel, Shaw-related subfamily, member 3)
- Zbtb5 (zinc finger and BTB domain containing 5)
- Dag1 (dystroglycan 1)
- Hmx3 (H6 homeobox 3)
- Add1 (adducin 1)
- Obsl1 (obscurin-like 1)
- Nrep (neuronal regeneration related protein)
- Dtna (dystrobrevin alpha)
- Bap1 (Brca1 associated protein 1)
- Rbm22 (RNA binding motif protein 22)
- Sf3b2 (splicing factor 3b, subunit 2)
- Tent5c (terminal nucleotidyltransferase 5C)
- Adgrl3 (adhesion G protein-coupled receptor L3)
- Hip1 (huntingtin interacting protein 1)
- Hgs (HGF-regulated tyrosine kinase substrate)
- Il22ra2 (interleukin 22 receptor, alpha 2)
- Casp2 (caspase 2)
- Chchd5 (coiled-coil-helix-coiled-coil-helix domain containing 5)
- Mff (mitochondrial fission factor)
- Zbtb7b (zinc finger and BTB domain containing 7B)
